# MIGLITOL

Organism: Homo sapiens
Source: DSigDB
Evidence: PubChem bioassay activity

Targets (3):
- GAA (alpha glucosidase): Potency 2.2387 uM; Potency 3.5481 uM
- APLNR (apelin receptor)
- MRGPRX1 (MAS related GPR family member X1)
